ABarp
Caenorhabditis elegans, WormBase anatomy annotations

embryonic cell

Identifier: WBbt:0006653
Parent terms: is a embryonic cell

Genes expressed here (17):
- ceh-13 (Homeobox protein ceh-13): WBPaper00005094
- cnd-1 (Neurogenic differentiation factor 1): uncertain, WBPaper00004409
- glp-1 (glp-1/Notch intracellular domain): WBPaper00001941
- hcp-3 (Histone H3-like centromeric protein hcp-3): uncertain, WBPaper00005281
- inx-3 (Innexin-3): WBPaper00005835
- lit-1 (Serine/threonine kinase NLK): WBPaper00006460
- mes-3 (Polycomb protein mes-3): WBPaper00005019
- mrg-1 (Mortality factor related protein 1): WBPaper00028985
- ngn-1 (Helix-loop-helix protein ngn-1): WBPaper00059537
- nhr-2 (Nuclear hormone receptor family member nhr-2): WBPaper00002779
- plp-1 (Transcriptional activator plp-1): WBPaper00032400
- scc-1 (Sister chromatid cohesion protein 1): WBPaper00005937
- sdz-33 (F-box associated domain-containing protein sdz-33): WBPaper00024645
- sdz-36 (SKN-1 Dependent Zygotic transcript): WBPaper00024645
- sdz-4 (F-box domain-containing protein): WBPaper00024645
- sun-1 (Sun domain-containing protein 1): WBPaper00006526
- wee-1.1 (Membrane-associated tyrosine- and threonine-specific cdc2-inhibitory kinase wee-1.1): WBPaper00003510; WBPaper00045713
